Organism: Mus musculus
Source: Mouse Genome Informatics, Mammalian Phenotype annotations of single-gene genotypes

Genes whose perturbation gives this phenotype (11):
- Heg1 (heart development protein with EGF-like domains 1): Heg1<tm1Mlkn>/Heg1<tm1Mlkn> PMID:19151727
- Tbx1 (T-box 1): Tbx1<tm1Bld>/Tbx1<tm1Bld> PMID:20439995
- Foxc2 (forkhead box C2): Foxc2<tm1Miu>/Foxc2<+> PMID:12719382
- Lpar4 (lysophosphatidic acid receptor 4): Lpar4<tm1Sati>/Y PMID:20713964; Lpar4<tm1Sati>/Lpar4<tm1Sati> PMID:20713964
- Pdpn (podoplanin): Pdpn<tm1Mcws>/Pdpn<tm1Mcws> PMID:12853470; Pdpn<tm1Mcws>/Pdpn<+> PMID:12853470
- Antxr2 (anthrax toxin receptor 2): Antxr2<tm1.1Jkit>/Antxr2<tm1.1Jkit> PMID:22529944
- Ube3b (ubiquitin protein ligase E3B): Ube3b<Gt(RRJ142)Byg>/Ube3b<Gt(RRJ142)Byg> PMID:23200864
- Lyve1 (lymphatic vessel endothelial hyaluronan receptor 1): Lyve1<tm1Lhua>/Lyve1<tm1Lhua> PMID:17070806
- Ptger4 (prostaglandin E receptor 4 (subtype EP4)): Ptger4<tm1Bhk>/Ptger4<tm1Bhk> PMID:9363893
- Elk3 (ETS transcription factor ELK3): Elk3<tm1Wlyk>/Elk3<tm1Wlyk> PMID:11566878
- Gdf2 (growth differentiation factor 2): Gdf2<tm1Lex>/Gdf2<tm1Lex> PMID:23812757

Phenotype: lymphangiectasis
stretched or widened aperture of the luminal space of one or more of the lymphatic vessels
Identifier: MP:0004038
Synonyms: dilated lymphatic vessel; dilated lymphatic vessels; lymphangiectasia; lymphatic vessel dilation; lymphectasia; telangiectasia lymphatica
Parent terms: is a enlarged lymphatic vessel
